Disease: neurodevelopmental disorder with behavioral abnormalities and childhood-onset spastic paraplegia
Species: Saccharomyces cerevisiae S288C
Database: Alliance of Genome Resources disease annotations
Description: A hereditary spastic paraplegia characterized by mild global developmental delay apparent from infancy, with mildly delayed walking and speech acquisition, mildly impaired intellectual development, behavioral abnormalities, and age-dependent, slowly progressive spastic paraplegia late in the first decade, resulting in gait abnormalities but not loss of ambulation, that has material basis in homozygous mutation in the TBCB gene on chromosome 19q13.
Identifier: DOID:0070718
Synonyms: NEDBSPG
Parent terms: is a autosomal recessive disease; is a hereditary spastic paraplegia
Evidence codes: IEA electronic annotation

Associated genes (1):
- ALF1 (Alf1p): implicated via orthology, IEA based on TBCB (Hsa)
